Relations of Homo sapiens ZC3HAV1L in MSigDB transcription factor motif sets, through Pathway Commons

ZC3HAV1L has its expression controlled by MAZ.